Phenotype: decreased interkinetochore distance before mitotic anaphase
Species: Schizosaccharomyces pombe
Database: PomBase single-locus phenotype annotations
Description: A physical cellular phenotype observed in the vegetative growth phase of the life cycle in which the distance between sister kinetochores is smaller than normal before the onset of mitotic anaphase.
Identifier: FYPO:0006047
Synonyms: decreased interkinetochore distance before anaphase onset; decreased interkinetochore distance before mitotic anaphase during vegetative growth; decreased sister kinetochore distance before mitotic anaphase; reduced interkinetochore distance before mitotic anaphase
Parent terms: is a abnormal subcellular component during vegetative growth

Genes whose perturbation gives this phenotype (1):
- klp6 (kinesin-8 family plus-end directed microtubule motor Klp6): klp6delta (deletion, microscopy) PMID:27146110
